E2F/DP family, winged-helix DNA-binding domain
Homo sapiens, Harmonizome dataset InterPro Predicted Protein Domain Annotations

Link: https://www.ebi.ac.uk/interpro/entry/IPR003316
Set type: protein domain
Association: protein-protein domain associations by sequence similarity to domain signatures
Measurement: association by computational motif search

Genes (11):
E2F1 E2F2 E2F3 E2F4 E2F5 E2F6 E2F7 E2F8 TFDP1 TFDP2 TFDP3
